Set: sepsisrelated
Species: Homo sapiens
Database: Harmonizome dataset GeneRIF Biological Term Annotations
Set type: biological term
Association: gene-biological term associations from literature-supported statements describing functions of genes
Measurement: association by literature curation

Genes (7):
CALCA CRP FLT1 PAPPA TLR4 TLR5 TREM1
